microRNA set: GO0000389 mrna 3 splice site recognition
Species: Homo sapiens
Database: miEAA, miRWalk GO mature

microRNAs (14):
hsa-miR-320a-3p, hsa-let-7a-5p, hsa-miR-744-5p, hsa-miR-124-3p, hsa-miR-935, hsa-miR-92a-3p, hsa-miR-103a-3p, hsa-miR-193b-3p, hsa-miR-186-5p, hsa-miR-450a-5p, hsa-miR-221-3p, hsa-let-7f-5p, hsa-miR-16-5p, hsa-miR-615-3p
